# SIK2

Organism: Homo sapiens
Source: miEAA, NPInter mature

microRNAs (44):
hsa-miR-1229-3p, hsa-miR-124-3p, hsa-miR-125a-3p, hsa-miR-125b-5p, hsa-miR-1275, hsa-miR-1289, hsa-miR-1302, hsa-miR-1303, hsa-miR-130a-3p, hsa-miR-142-3p, hsa-miR-203a-3p, hsa-miR-205-3p, hsa-miR-20b-3p, hsa-miR-216b-5p, hsa-miR-23a-3p, hsa-miR-23b-3p, hsa-miR-23c, hsa-miR-300, hsa-miR-3179, hsa-miR-373-3p, hsa-miR-381-3p, hsa-miR-424-3p, hsa-miR-4298, hsa-miR-4323, hsa-miR-495-3p,
hsa-miR-548a-3p, hsa-miR-548e-3p, hsa-miR-548f-3p, hsa-miR-548g-3p, hsa-miR-548u, hsa-miR-551b-3p, hsa-miR-552-3p, hsa-miR-582-3p, hsa-miR-616-3p, hsa-miR-625-3p, hsa-miR-637, hsa-miR-646, hsa-miR-664a-3p, hsa-miR-7-1-3p, hsa-miR-7-2-3p, hsa-miR-888-3p, hsa-miR-892b, hsa-miR-9-3p, hsa-miR-96-3p
